# pharyngeal arch 2 skeleton

Organism: Danio rerio
Source: FishEnrichr library Phenotype GeneRIF Predicted zscore
Set type: genes predicted for the term from their co-expression with genes already linked to it

Genes (105):
dlx3b, angptl2b, hes1, slit3, nkx2.7, cdon, igf2bp1, gbx2, ackr3b, dlx5a, klf6a, itga8, sec31a, plod1a, sox5, dlx6a, rpl36, cyp26c1, gli1, gas6, and1, pdgfra, hoxd4a, dlx1a, frem1b,
sfrp2, pcdh18b, mmp14b, hoxc9a, tbx2b, ism1, jam3b, hey1, col4a6, serpinh1b, fbn3, col1a1a, nrarpa, ybx1, col18a1a, lum, cnn2, foxc1a, dlx2a, and2, tp63, znf503, mdka, ajuba, lamb1a,
sulf1, vclb, meis3, rps19, net1, notch3, ptch2, gli2a, naca, wnt5b, grem2b, rpl22, kremen1, cdh2, wls, cemip2, egfl6, fzd7a, efnb2b, smo, gli2b, cxcl12b, lama5, pax9, col4a5,
cav1, isl2a, zeb1b, fzd2, fgfr2, frem3, meis1b, foxc1b, mmp11a, twist3, mmp14a, adgra2, barx1, hapln1a, boc, sp9, smad1, bmp2a, adgrg6, col1a1b, hmcn2, yap1, fgf3, dusp6, creb3l2,
unc45b, ephb4b, meox1, nog1, epha4a
